# negative regulation of intrinsic apoptotic signaling pathway in response to osmotic stress (GO:1902219)

Organism: Mus musculus
Source: miEAA, GO Annotations indirect mature

microRNAs (5):
- mmu-miR-101a-3p
- mmu-miR-181a-5p
- mmu-miR-26b-5p
- mmu-miR-30e-5p
- mmu-miR-9-5p
